Organism: Homo sapiens
Source: Enrichr library Tissue Protein Expression from ProteomicsDB
Set type: proteins with high abundance in a cell line or tissue by mass spectrometry
Resource: https://www.proteomicsdb.org/

Genes (301):
SMAD1, DRC10, PCSK1, CCDC15, WNT5A, GPR108, ADGRF3, TXK, CINP, EHF, TMEM62, SLC22A8, OR4K17, IKZF3, PTPRN2, SS18L1, GTF2IRD1, BCDIN3D, CMTM4, CCL21, RBM43, IRX2, ZNF670, MFSD6, KEL,
DERL3, ARHGAP32, PDGFA, CYP4F12, EFCAB3, GPAT2, MYH13, PRSS22, SLC66A1LP, LIAS, PTPRD, FBXL21P, SERINC5, ASAP3, KLF4, SLFN14, ADAMTSL4, B3GALT5, MSH4, KMO, ANKRD12, PPM1D, LRRIQ4, LRP6, RASSF7,
ACSM4, SWT1, OLFM1, VWA3B, SBF2, ADH4, CPLANE1, TNN, TOB1, TET3, MYO3A, SLC9A8, SLC4A11, KREMEN2, KCNA10, EEIG1, ELF3, ABCA2, PEX11A, ADCY5, H1-6, SLC10A2, TEAD4, EFCAB7, RUSC1,
KANK3, ITM2A, DNAAF3, PTPN3, SSBP3, NRIP1, KLHL32, TESMIN, PDSS1, ZNF592, MUC2, RADX, WWC1, SCNM1, ADIPOR2, SLC25A26, DRC4, LONRF2, SPDEF, SLC25A18, EZHIP, MYL2, HGF, XRCC3, PRSS42P,
QRFPR, USP43, GRIN2D, UNC79, SAYSD1, TTLL6, AQP6, NOTCH1, ADGRL1, SPEF2, ZNF608, PNPLA1, SH3RF3, ZNF225, PHAF1, TOMM40L, JMJD4, ASB3, ACSBG1, GRHL2, ATOH7, SLC22A5, SLC22A10, FA2H, HES1,
CATR1, CARD14, L3MBTL2, ULK4, ZNF512B, DNAAF19, ZNF449, REN, ING1, DRP2, FBXO45, CCDC14, USH1C, ZSCAN2, MON1A, MZT2B, DEDD2, PPP1R16A, PPP1R42, HOXB4, ZNF841, FRZB, SCN4A, MAP3K13, DRC11L,
SH3BP5, IMMP1L, DGKQ, TNFRSF21, SIRPG, LYSMD1, UGT2B4, B3GNT2, PRR15, SUFU, SLC6A18, WDR83OS, SLC16A4, FGD5, CCDC40, NME9, OVCH1, TSTD2, MACC1, UVSSA, KLHDC8A, E2F2, CACNA1F, SRY, CDC50B,
BAIAP3, SLC25A31, HEMGN, RNF103, PKIB, RASD2, AHRR, DCAF15, TTLL2, SDR16C5, ZNF648, RGS14, GSDMC, RUNDC3A, GTF2H5, CORO2B, KRT76, TRPC4AP, CNOT6L, GARIN4, ATXN3L, MGAT4A, ABCA1, ATP8A1, ACVR2B,
LCE3D, UNC13B, CFAP410, NOX1, FADS6, PSCA, SYT7, UBOX5, SPATA31G1, BLZF1, FBXL6, PIAS3, PARD3B, BTBD19, CEACAM5, RNF168, ADCY2, FREM2, GPRC5C, TRPV1, MLXIP, DIO2, ENTR1, NPDC1, ATP6V1B1,
ADAM7, RNFT1, KIF1A, ART3, TLR1, SULT1C4, SPP2, EFCAB6, DDX43, TMEM63C, IFITM2, HECA, GP2, SLCO6A1, KLRG2, ITPKB, FOXN1, CRH, TBC1D9, MIGA1, TEX26, FER1L6-AS1, ZNF818P, CACNA1B, TBC1D8,
TFDP3, HDAC11, GDF5-AS1, EDARADD, APBA1, GAS2, DRC9, CYP2J2, CREB3L4, ZNF408, AKAP4, PODNL1, ZNF32, ZNF101, GATA3, CLCA2, NLRC4, CYP1A1, OR2B2, CADPS2, ZBTB2, FANCB, BLTP3B, SBK1, CTSO,
TUBA4B, NLGN2, DTWD2, SIDT2, TNRC6C, KLF16, MAPK4, ALKAL2, MUC5AC, NUS1, PLEKHH1, TUFT1, JPH4, MRPL52, FAM182A, SIGIRR, MAB21L4, SECISBP2, WDR25, B4GALNT2, ZNF2, FURIN, CUBN, CPT1B, ADCY10,
TAS1R2

Gene list: HCC-2218
